# INSIG2

Organism: Homo sapiens
Source: Harmonizome dataset Pathway Commons Protein-Protein Interactions
Set type: interacting protein
Association: protein-protein associations from low-throughput or high-throughput protein-protein interaction data
Measurement: association by data aggregation

insulin induced gene 2. The protein encoded by this gene is highly similar to the protein product encoded by gene INSIG1. Both INSIG1 protein and this protein are endoplasmic reticulum proteins that block the processing of sterol regulatory element binding proteins (SREBPs) by binding to SREBP cleavage-activating protein (SCAP), and thus prevent SCAP from escorting SREBPs to the Golgi. [provided by RefSeq, Jul 2008] (NCBI Entrez Gene Database, 51141)

Genes (38):
PSMC6 HSPA1B NRF1 ENO1 PSMA2 VCP PSMC3 LGALS7B AMFR PSMB1 PSMA7 ADRM1 HMGCR BAG6 INSIG1 SREBF2 SCAP PSMC5 DSP PSMD14 RNF139 HSPA5 PSMD4 DHCR24 UBQLN2
FAF2 UBC PSMC2 PSMB3 PSMD13 PSMD11 RPN1 PSMD12 JUP SREBF1 HSPA6 HSPA8 UBQLN1

Link: http://www.ncbi.nlm.nih.gov/gene/51141
